marker
Homo sapiens, Harmonizome dataset GeneRIF Biological Term Annotations

Set type: biological term
Association: gene-biological term associations from literature-supported statements describing functions of genes
Measurement: association by literature curation

Genes (2050):
AASTH42, ABAT, ABCB1, ABCC1, ABCC3, ABCC4, ABCF2, ABCG2, ABI1, ABL1, ABO, ACAT1, ACE, ACE2, ACKR3, ACP3, ACP5, ACSL5, ACTA2, ACTB, ACVR1C, ACVRL1, ADA, ADAM10, ADAM12,
ADAM17, ADAM33, ADAM9, ADAMDEC1, ADCY1, ADGRA2, ADGRE1, ADGRF5, ADGRG1, ADH1B, ADH1C, ADH7, ADIPOQ, ADM, ADM2, ADRA2C, ADRB1, AFDN, AFP, AGAP2, AGER, AGR2, AGR3, AGRP, AGT,
AGTR1, AGTR2, AHSG, AIF1, AJAP1, AKR1B10, AKR1C3, AKT1, AKT2, ALB, ALCAM, ALDH1A1, ALDH1B1, ALDH1L1, ALDH2, ALDH3A1, ALG2, ALK, ALKBH3, ALMS1, ALOX12, ALOX15, ALOX5, ALPL, ALPP,
AMACR, AMBP, AMELX, AMFR, AMH, AMPD1, AMY2A, ANAPC1, ANG, ANGPT1, ANGPT2, ANKK1, ANKRD1, ANKRD2, ANLN, ANO1, ANTXR1, ANXA1, ANXA10, ANXA11, ANXA2, ANXA3, ANXA4, ANXA5, AOC3,
APAF1, APC, APCDD1, APCS, APEX1, APLN, APOA1, APOA5, APOB, APOC3, APOD, APOE, APOH, APP, APPL1, APPL2, AQP1, AQP2, AQP4, AQP5, AQP9, AR, AREG, ARF6, ARG1,
ARHGDIB, ARID1B, ARIH1, ARMS2, ARPC1B, ASAP1, ASB9, ASCL1, ASGR2, ASIC2, ASL, ATAD2, ATAD3B, ATF4, ATM, ATP11A, ATP13A2, ATP1B2, ATP2A3, ATR, ATRX, AURKA, AURKB, AVP, AVPR1A,
AXL, AZGP1, B2M, B3GAT1, BAALC, BAG1, BAG3, BAK1, BAP1, BARD1, BAX, BBC3, BCAS3, BCHE, BCL10, BCL2, BCL2A1, BCL2L1, BCL2L12, BCL2L2, BCL6, BDKRB2, BDNF, BGLAP, BGN,
BHLHA15, BHLHE40, BIK, BIN1, BIRC2, BIRC5, BIRC7, BLM, BLTP2, BMI1, BMP1, BMP2, BMP4, BMP6, BMP7, BMPR1A, BP33, BPIFA1, BPIFA4P, BPIFB1, BRAF, BRCA1, BRCA2, BRF2, BSG,
BST2, BTD, BTG3, BTLA, BUB1B, C1QBP, C3, C4B, C4BPA, C5AR1, C9, CA12, CA9, CAB39L, CACNA1G, CADM1, CALB2, CALCA, CALCR, CALML3, CALR, CAMP, CAPN10, CAPNS1, CAPZA1,
CARD10, CARD18, CARM1, CASP12, CASP14, CASP3, CASP8, CASR, CAT, CAV1, CAVIN3, CBX1, CBX3, CBX5, CCK, CCKBR, CCL14, CCL17, CCL18, CCL2, CCL20, CCL22, CCL23, CCL26, CCL28,
CCL5, CCL8, CCN1, CCN2, CCN4, CCN5, CCNA2, CCNB1, CCNB3, CCND1, CCND3, CCNE1, CCNH, CCR1, CCR3, CCR5, CCR7, CCR9, CCT7, CD109, CD14, CD151, CD163, CD19, CD1A,
CD1D, CD2, CD200, CD200R1, CD22, CD24, CD244, CD248, CD27, CD274, CD276, CD34, CD36, CD38, CD4, CD40, CD40LG, CD44, CD47, CD5, CD52, CD68, CD7, CD74, CD79A,
CD80, CD81, CD82, CD83, CD86, CD8A, CD9, CD96, CD99, CDA, CDC20, CDC25C, CDC45, CDC7, CDC73, CDCP1, CDH1, CDH11, CDH16, CDH17, CDH2, CDH3, CDH4, CDH5, CDH7,
CDH9, CDHR5, CDK1, CDK14, CDK4, CDK6, CDK9, CDKAL1, CDKN1A, CDKN1B, CDKN1C, CDKN2A, CDKN2B, CDKN2B-AS1, CDKN2D, CDO1, CDR2, CDX2, CEACAM1, CEACAM3, CEACAM5, CEACAM6, CEACAM7, CEBPA, CEBPB,
CEL, CEMP1, CENPA, CENPF, CENPH, CENPI, CEP164, CER1, CES2, CFH, CFLAR, CFTR, CGRRF1, CHAF1B, CHAT, CHD1L, CHEK1, CHFR, CHGA, CHI3L1, CHIA, CHIT1, CHM, CHMP2B, CHRNA7,
CHRNB2, CHST4, CIAPIN1, CISH, CIZ1, CKAP2, CKMT1B, CLC, CLCN3, CLDN1, CLDN10, CLDN18, CLDN3, CLDN4, CLDN5, CLDN6, CLDN7, CLEC14A, CLEC1B, CLEC4C, CLIC1, CLLU1, CLMB, CLMP, CLOCK,
CLU, CLVS1, CMA1, CMAHP, CNDP2, CNGB1, CNR1, CNTFR, CNTNAP2, COCH, COIL, COL11A1, COL18A1, COL1A1, COL4A1, COL4A3, COL5A1, COL5A2, COMP, COMT, CORO2A, CPE, CPM, CR1, CRABP1,
CRABP2, CRBN, CREB1, CREBBP, CRIPTO, CRKL, CRP, CRTC1, CRX, CRYAB, CRYGD, CSF1, CSF2, CSF2RB, CSF3R, CSNK2A1, CSPG4, CST1, CST3, CTAG1B, CTCFL, CTHRC1, CTLA4, CTNNA1, CTNNAL1,
CTNNB1, CTNNBIP1, CTNND1, CTSB, CTSD, CTSE, CTSF, CTSK, CTSL, CTSS, CTTN, CUL1, CX3CL1, CXCL1, CXCL10, CXCL12, CXCL13, CXCL16, CXCL3, CXCL5, CXCL8, CXCL9, CXCR2, CXCR4, CXCR5,
CXCR6, CXXC5, CYBA, CYBB, CYCS, CYGB, CYP11A1, CYP11B2, CYP19A1, CYP1A1, CYP1B1, CYP24A1, CYP2B6, CYP2C19, CYP2C9, CYP2D6, CYP2W1, CYP3A4, CYP3A5, CYP3A7, CYP4A11, CYP4F2, CYP7A1, CYSLTR1, DACH1,
DAPK1, DAXX, DAZL, DBN1, DCANP1, DCBLD2, DCC, DCSTAMP, DCUN1D1, DCX, DDB2, DDC, DDN, DDR1, DDX4, DEFB4A, DEPDC1, DEPTOR, DFNA57, DHFR, DICER1, DKK1, DKK3, DLD, DLEC1,
DLK1, DLL4, DLX3, DLX4, DMP1, DMPK, DNAAF4, DNAJC12, DNM2, DNMT3B, DNMT3L, DOK2, DPEP1, DPP4, DPPA5, DPYD, DPYSL5, DRD1, DRD2, DRD3, DRD4, DRG1, DSC2, DSC3, DSG1,
DSG3, DSP, DTNBP1, DUSP2, DUSP3, DUSP5, DYRK1A, E2F3, E2F5, EBAG9, EBF3, ECD, ECRG4, EDA, EDN1, EDN2, EDNRA, EED, EEF2, EFEMP1, EFNA1, EFNB2, EGF, EGFL7, EGFR,
EGLN1, EGR1, EHF, EHMT2, EI24, EIF3A, EIF4E, EIF4EBP1, EIF5A, EIF5A2, ELANE, ELOVL2, EMC6, ENG, ENHO, ENO1, ENO2, ENPP2, ENPP3, ENTPD1, ENTPD5, EP300, EPAS1, EPCAM, EPHA1,
EPHA2, EPHA3, EPHA5, EPOR, ERBB2, ERBB3, ERBB4, ERCC1, ERCC2, ERCC5, ERCC6, ERG, ERRFI1, ESM1, ESR1, ESR2, ESRRA, ESRRG, ESX1, ETS1, ETV4, EXO1, EZH2, EZR, F11R,
F13A1, F2, F3, FAAH, FABP1, FABP2, FABP3, FABP4, FABP5, FABP7, FABP9, FADD, FAP, FAS, FASLG, FASN, FAT1, FBLIM1, FBN3, FBXL17, FBXO31, FBXW7, FCER2, FCGBP, FCGR1A,
FCGR1BP, FCGR2A, FCGR2B, FCGR3A, FCGRT, FDPS, FEM1A, FGB, FGF19, FGF2, FGF23, FGFR1, FGFR2, FGFR3, FGFR4, FHIP2B, FHIT, FKRP, FLNC, FLOT1, FLT1, FLT3, FLT4, FMNL2, FMR1,
FN1, FOLH1, FOLR1, FOS, FOSB, FOSL1, FOXA1, FOXA2, FOXC2, FOXJ1, FOXL2, FOXM1, FOXN1, FOXO1, FOXO3, FOXP1, FOXP3, FRAT1, FRG1, FRZB, FSCN1, FSHB, FSHR, FST, FTL,
FTMT, FTO, FUCA2, FURIN, FUT4, FXYD3, FXYD5, FZD6, GABRG2, GABRP, GAD1, GADD45B, GALNT11, GALNT12, GALNT3, GALNT6, GALR3, GALT, GAP43, GAS2L1, GAS5, GAS6, GAST, GATA2, GATA3,
GATA4, GATA6, GBA1, GBP1, GC, GCG, GCLC, GCM1, GCM2, GCNT1, GCSAM, GDF15, GFAP, GFI1, GGCT, GGT1, GH2, GHR, GHRL, GIPC3, GJA1, GJA5, GJB6, GLB1, GLI1,
GLUL, GLYAT, GMNN, GNAI2, GNAS, GNB3, GNG7, GNL3, GNMT, GOLM1, GOLPH3, GP6, GPC3, GPI, GPNMB, GPT, GPX1, GPX4, GRIA1, GRIA2, GRIP1, GRK2, GRK6, GRM3, GRN,
GRP, GSDME, GSK3B, GSN, GSPT2, GSR, GSTM1, GSTM3, GSTP1, GSTT1, GUCA2A, GUCY2C, GZF1, GZMB, GZMK, H2AX, H3-4, H4C16, HAMP, HAVCR1, HAX1, HBA1, HBB, HBD, HBEGF,
HCCAT5, HDAC1, HDAC2, HDAC3, HDAC6, HDLBP, HEXA, HEXB, HEXD, HEY1, HFE, HGF, HIBADH, HIF1A, HILPDA, HIP1, HLA-A, HLA-B, HLA-C, HLA-DPA1, HLA-DPB1, HLA-DQB1, HLA-DRB1, HLA-E, HLA-F,
HLA-G, HLTF, HLX, HMGA1, HMGA2, HMGB1, HMMR, HMOX1, HNF1A, HNF1B, HNF4A, HNRNPD, HNRNPK, HOMER1, HOTAIR, HOXA1, HOXA13, HOXA9, HOXB13, HOXB7, HOXB9, HOXC13, HOXC6, HOXC8, HOXC9,
HOXD9, HP, HPP1, HPSE, HPSE2, HRAS, HSD11B1, HSD17B12, HSD3B1, HSF2, HSP90AA1, HSPA1A, HSPA1B, HSPA1L, HSPA4, HSPA5, HSPA9, HSPB1, HSPB2, HSPBP1, HSPG2, HTR1A, HTR1B, HTR2A, HTRA2,
HTRA3, HYAL1, IBSP, ICAM1, ICOS, ID1, IDH1, IDH2, IDO1, IFI16, IFIT2, IFNA2, IFNAR1, IFNAR2, IFNB1, IFNG, IFNGR1, IFNGR2, IFNL3, IGDCC4, IGF1, IGF1R, IGF2, IGF2BP1, IGF2BP2,
IGF2BP3, IGFBP1, IGFBP2, IGFBP3, IGFBP5, IGFBP6, IGFBP7, IGKC, IKBKE, IKBKG, IKZF1, IL10, IL12B, IL13, IL15, IL16, IL17A, IL18, IL1A, IL1B, IL1RN, IL2, IL23A, IL23R, IL2RA,
IL2RB, IL33, IL33R, IL3RA, IL4, IL4R, IL6, IL6R, IL7R, ILK, IMPDH2, INA, ING1, ING3, INHA, INHBA, INHBB, INPP5D, INPPL1, INSL3, INSL5, INSR, IQGAP1, IRAK3, IRF8,
IRS1, IRS2, ISG15, ISL1, ITGA3, ITGA4, ITGA5, ITGA6, ITGA7, ITGA9, ITGAE, ITGAL, ITGAM, ITGAV, ITGAX, ITGB1, ITGB3, ITGB7, ITLN1, ITPR1, IVL, JAG1, JAK2, JAK3, JARID2,
JMJD6, JUN, JUP, KAT5, KAT8, KCNE1, KCNH1, KCNH2, KCNK9, KCNMB1, KCNN4, KCNQ2, KCNQ4, KCTD12, KDM1A, KDM3A, KDM4B, KDR, KEAP1, KHDRBS1, KIF11, KIF14, KIF2A, KIF6, KIFC1,
KIFC2, KIR2DL2, KIR3DL2, KISS1, KIT, KITLG, KLF10, KLF4, KLF6, KLK10, KLK11, KLK12, KLK13, KLK14, KLK15, KLK2, KLK3, KLK6, KLK8, KLRB1, KLRG1, KLRK1, KPNA2, KPRP, KRAS,
KRT1, KRT13, KRT14, KRT15, KRT16, KRT17, KRT18, KRT19, KRT20, KRT4, KRT5, KRT7, KRT8, KRT81, L1CAM, L1TD1, LAIR1, LAMA5, LAMC2, LAMP1, LAMP2, LAMTOR5, LAPTM4B, LASP1, LBP,
LCAT, LCN2, LDHA, LDHB, LDHC, LDOC1, LEF1, LEP, LEPQTL1, LEPR, LGALS1, LGALS3, LGALS7, LGALS9, LGR4, LGR5, LHX1, LHX6, LIF, LIMD1, LIN28A, LIN28B, LLGL2, LMNA, LMO1,
LMO2, LOC728637, LOX, LOXL2, LPA, LPAR1, LPAR3, LPL, LPP, LPXN, LRIG1, LRP5, LRP6, LRP8, LRRFIP1, LRRK2, LTF, LUM, LVRN, LY75, LYNX1, LYPD3, LYPD5, LYVE1, MACC1,
MADCAM1, MAEL, MAF, MAFB, MAGEA1, MAGEA12, MAGEA3, MAGEC2, MAGED4B, MAGI1, MAL, MALAT1, MAML2, MAP1LC3A, MAP1LC3B, MAP2, MAP2K5, MAP3K11, MAP3K7, MAP7, MAPK1, MAPK14, MAPK3, MAPK7, MAPK8,
MAPT, MASP2, MB, MBD4, MBL2, MBNL1, MBP, MC3R, MCAM, MCM2, MCM3, MCM7, MCRS1, MDK, MDM2, MECOM, MEIS1, MELTF, MET, MGAT5, MGMT, MIA, MICA, MICAL2, MICU1,
MIF, MIIP, MIR101-1, MIR106A, MIR122, MIR1228, MIR124-3, MIR125A, MIR126, MIR128-1, MIR129-2, MIR137, MIR142, MIR143, MIR144, MIR145, MIR146A, MIR150, MIR155, MIR181B1, MIR182, MIR184, MIR193B, MIR196A1, MIR196A2,
MIR19A, MIR200A, MIR200B, MIR200C, MIR203A, MIR206, MIR21, MIR210, MIR215, MIR22, MIR221, MIR222, MIR23A, MIR27A, MIR2909, MIR29A, MIR302B, MIR31, MIR32, MIR326, MIR34A, MIR34B, MIR34C, MIR367, MIR372,
MIR378A, MIR451A, MIR492, MIR499A, MIR502, MIR650, MIR9-1, MITF, MKI67, MKI67P1, MLH1, MLLT11, MME, MMP1, MMP10, MMP11, MMP12, MMP13, MMP2, MMP21, MMP25, MMP26, MMP3, MMP7, MMP8,
MMP9, MN1, MOS, MPO, MRC1, MRE11, MRPL44, MS4A1, MS4A8, MSH2, MSH6, MSI1, MSLN, MSMB, MSN, MSR1, MSRA, MST1R, MSTN, MSX1, MSX2, MT-CO2, MT-CYB, MT1A, MT1X,
MT2A, MT3, MTA1, MTA3, MTDH, MTHFD1, MTHFD1L, MTHFR, MTM1, MTOR, MTPAP, MTRR, MTTP, MUC1, MUC13, MUC16, MUC17, MUC2, MUC4, MUC5AC, MUC6, MUC7, MUCL1, MUM1, MUS81,
MUTYH, MYADM, MYBBP1A, MYC, MYCN, MYD88, MYH9, MYOCD, MYOG, MZB1, NAGLU, NAMPT, NANOG, NAPSA, NBL1, NBN, NCAM1, NCOA2, NCOA3, NDRG1, NDRG2, NECTIN1, NECTIN2, NEDD4L, NEFH,
NEFL, NES, NEUROD1, NEWENTRY, NF1, NFE2L2, NFKB1, NFKBIA, NGF, NGFR, NHERF1, NHP2, NIBAN1, NINJ1, NKX2-1, NKX2-2, NKX2-5, NLK, NME1, NNAT, NNMT, NOD2, NOL3, NOS1, NOS1AP,
NOS2, NOS3, NOTCH1, NOTCH3, NOX1, NPM1, NPPA, NPPB, NPPC, NPR1, NPR2, NPTX2, NPY, NQO1, NR1I2, NR2E3, NR3C1, NR3C2, NR5A1, NR6A1, NRCAM, NRG1, NRP1, NSD2, NSRP1,
NT5E, NTN1, NTRK1, NTRK2, NTS, NUCKS1, NUCLEOLIN, NUDT1, NUMB, NUP153, NUS1, OAZ1, OCIAD1, OCIAD2, OFC3, OGG1, OLA1, OLFM4, OLR1, OPA1, OPRD1, OPRM1, OR51E1, OSM, OTC,
OTX1, OXT, P2RX2, P2RX7, PACRG, PADI2, PAEP, PAK1, PALLD, PAPPA, PARD6A, PARK7, PARP1, PATL1, PAX2, PAX3, PAX4, PAX5, PAX6, PAX8, PCA3, PCDH10, PCDHGC3, PCGF2, PCLAF,
PCNA, PCSK6, PDCD1, PDCD1LG2, PDCD4, PDCD5, PDE4D, PDE4DIP, PDGFA, PDGFB, PDGFRA, PDGFRB, PDIA3, PDIA4, PDLIM4, PDLIM5, PDPN, PDRG1, PDX1, PEA15, PEBP1, PECAM1, PEG10, PER3, PF4,
PGC, PGF, PGR, PHIP, PHLDA1, PHOX2B, PI4KA, PIAS1, PIK3CA, PIK3CG, PIM1, PIN1, PINX1, PIP, PIR, PITX2, PIWIL1, PKM, PKP3, PKP4, PLA2G7, PLA2R1, PLAC1, PLAGL1, PLAT,
PLAU, PLAUR, PLCB2, PLCE1, PLD3, PLEC, PLEKHA7, PLG, PLK1, PLK4, PLPP5, PLS3, PLTP, PML, PMS2, PNN, PODXL, POFUT1, POLG2, POLQ, PON1, POSTN, POT1, POU1F1, POU2AF1,
POU2F1, POU5F1, PPARA, PPARG, PPIA, PPP1R13L, PPP1R3F, PPP2R2A, PPP2R2B, PRAME, PRCP, PRDM1, PRDM5, PRDX2, PRDX3, PRF1, PRG2, PRKCA, PRKCB, PRKCD, PRKCE, PRKCH, PRKCI, PRKCQ, PRKCZ,
PRKN, PRL, PRMT5, PRNP, PROC, PROCR, PROM1, PROX1, PROZ, PRSS2, PRSS8, PRTN3, PRUNE1, PSAP, PSCA, PSEN1, PSG1, PSMB11, PSMD10, PSME1, PSORS1C1, PTEN, PTGDR2, PTGDS, PTGFR,
PTGIR, PTGIS, PTGS2, PTH, PTHLH, PTK2, PTK7, PTMA, PTOV1, PTP4A3, PTPN11, PTPN2, PTPRC, PTPRO, PTPRZ1, PTRH2, PTS, PTTG1, PTX3, PVALB, PVR, PXN, PYGB, PYGO2, QPRT,
QSOX1, QTMAN, RAB27B, RAB5A, RAB6A, RABEP2, RAC1, RACK1, RAD51, RAD54L, RAF1, RALA, RAMP1, RASSF1, RASSF2, RB1, RBFOX3, RBM3, RBM38, RBP1, RBP2, RBP4, RBPMS2, RCHY1, RCN1,
RDH12, RECK, RECQL, REG1A, REG4, REL, RELA, RELB, RELN, REPS2, REST, RET, RETN, RFLNA, RGS1, RGS2, RHD, RHOC, RHOT1, RHOV, RIN1, RIOX2, RIPK2, RNASE3, RNASEL,
RNF19A, RNF43, RNU2-1, ROBO1, RORA, RPA1, RPL36, RPS12, RPS3A, RPS4X, RPS6, RPS6KB1, RRAS, RRM1, RRM2, RRM2B, RTN4, RUNX1, RUNX2, RUNX3, RXRA, RYR3, S100A1, S100A10, S100A11,
S100A12, S100A2, S100A4, S100A6, S100A7, S100A8, S100A9, S100B, S100P, S100PBP, SAA1, SAE1, SALL4, SATB1, SATB2, SBSN, SCAF1, SCAF11, SCD, SCG2, SCGB1A1, SCGB2A1, SCGB2A2, SCGB3A2, SCN1A,
SCN8A, SCUBE1, SCUBE2, SDC1, SDC2, SDC4, SDHB, SELE, SELENBP1, SELENOS, SELL, SELP, SEM1, SEMG1, SENP1, SEPTIN4, SERBP1, SERPINA1, SERPINA3, SERPINB1, SERPINB2, SERPINB3, SERPINB4, SERPINB5, SERPINB7,
SERPINB8, SERPINE1, SERPINE2, SERPINF1, SERPINF2, SERPINH1, SET, SETBP1, SF3B1, SFN, SFRP2, SFTPA1, SFTPA2, SFTPB, SFTPC, SFTPD, SHBG, SHH, SHOX, SIGLEC1, SIGLEC7, SIGLEC9, SIRT1, SIRT3, SIRT7,
SIX1, SKIL, SKP2, SLC11A1, SLC17A6, SLC17A7, SLC18A3, SLC19A2, SLC1A3, SLC1A5, SLC22A2, SLC22A4, SLC22A5, SLC24A5, SLC25A4, SLC29A1, SLC2A1, SLC2A2, SLC2A3, SLC30A8, SLC34A2, SLC39A6, SLC3A2, SLC45A2, SLC45A3,
SLC5A5, SLC5A7, SLC6A11, SLC6A3, SLC6A4, SLC6A6, SLC7A11, SLC7A4, SLC7A5, SLCO1B1, SLI1, SLURP1, SMAD4, SMAD7, SMARCA2, SMARCA4, SMARCAL1, SMARCB1, SMCP, SMR3A, SMTN, SNAI2, SNCA, SNCG, SNRNP35,
SOCS1, SOCS3, SOD1, SOD2, SOD3, SOST, SOX1, SOX10, SOX11, SOX18, SOX2, SOX4, SOX6, SOX7, SOX9, SP1, SP110, SPAG9, SPARC, SPAST, SPDEF, SPI1, SPINK1, SPINK7, SPINT1,
SPN, SPON1, SPP1, SPRR1B, SPRR3, SPRY2, SPTA1, SQSTM1, SRA1, SRC, SRCIN1, SRD5A1, SRRT, SRSF3, SSBP2, SSTR2, SSTR5, STAR, STARD7, STAT3, STAT5A, STAT5B, STAT6, STC1, STC2,
STEAP1, STMN1, STMN2, STOML2, STX18, STX5, SULT2A1, SUPT6H, SUZ12, SVEP1, SWAP70, SYT5, TACSTD2, TAGLN, TAL1, TBC1D4, TBL1XR1, TBXAS1, TBXT, TCIM, TCL1A, TCN2, TEK, TERC, TERT,
TES, TET1, TET2, TEX10, TF, TFAP2A, TFE3, TFEB, TFF1, TFF3, TFPI2, TFRC, TG, TGFB1, TGFB1I1, TGFB2, TGFBI, TGFBR1, TGFBR2, TGFBR3, TGM2, TGM6, TH, THBD, THBS1,
THBS4, THOC1, THPO, THY1, TIA1, TIAL1, TIAM1, TIMP1, TIMP2, TIMP4, TK1, TK2, TKTL1, TLE1, TLN1, TLR2, TLR3, TLR4, TLR5, TLR9, TM4SF1, TM9SF4, TMBIM6, TMED1, TMEM100,
TMEM25, TMEM259, TMEM70, TMEM8B, TMEM97, TMPRSS4, TNC, TNF, TNFAIP2, TNFAIP3, TNFAIP6, TNFAIP8, TNFRSF10A, TNFRSF10C, TNFRSF11B, TNFRSF13B, TNFRSF18, TNFRSF1A, TNFRSF1B, TNFRSF4, TNFRSF8, TNFSF10, TNFSF11, TNFSF12, TNFSF13,
TNFSF13B, TNFSF15, TNFSF4, TNFSF9, TNNI1, TNNI3, TNNT1, TNNT2, TNR, TNS4, TNXB, TOB1, TOMM40, TOP1, TOP2A, TOP2B, TOP3B, TP53, TP53AIP1, TP63, TPBG, TPD52, TPH1, TPM4, TPMT,
TPO, TPPP, TPX2, TRAK1, TRB, TRDN, TREM1, TRIB3, TRIM21, TRIM22, TRIM24, TRIM27, TRIM29, TRIM5, TRPA1, TRPS1, TRPV2, TRPV4, TSC22D1, TSLP, TSPO, TSPY1, TTN, TTR, TUBB2B,
TUBB3, TUBB4B, TUBB6, TUFT1, TWIST1, TWIST2, TXLNA, TXN, TXN2, TXNRD1, TYK2, TYMS, TYR, TYRP1, UBA2, UBD, UBE2B, UBE2C, UBR5, UCHL1, UCN, UCP1, UGT1A7, UGT2B15, ULBP2,
UMOD, UMPS, UPK2, UPK3A, UPP1, URGCP, USF1, USF2, USP22, VAPA, VASP, VAV1, VAV3, VCAM1, VCAN, VCL, VCP, VDR, VEGFA, VEGFC, VEGFD, VHL, VIL1, VILL, VIM,
VIP, VIPR2, VKORC1, VLDLR, VOPP1, VSIG4, VWA2, VWF, WASF1, WASF2, WDR62, WEE1, WFDC2, WFS1, WIF1, WNT16, WNT5A, WNT5B, WT1, WWOX, XAF1, XBP1, XCR1, XDH, XIAP,
XPC, XRCC1, XRCC3, XRCC4, XRCC5, XRCC6, XYLT1, YAP1, YBX1, YES1, YTHDC2, YWHAB, YWHAG, YWHAQ, YWHAZ, YY1, ZAP70, ZBTB24, ZBTB7A, ZCCHC12, ZFP36, ZFP91, ZNF148, ZNF510, ZNF699
